Transcription factor: SUPT5H (SPT5 homolog, DSIF elongation factor subunit) (part 2 of 4)
Species: Homo sapiens
Database: TFLink, small- and large-scale evidence

Targets, continued:
EGR2, EGR3, EGR4, EHBP1, EHBP1L1, EHD1, EHD2, EHD3, EHD4, EHF, EHHADH, EHMT1, EHMT2, EI24, EID1, EID2B, EID3, EIF1, EIF1AD, EIF1AX, EIF1AY, EIF1B, EIF2A, EIF2AK1, EIF2AK2,
EIF2AK3, EIF2AK4, EIF2B1, EIF2B2, EIF2B3, EIF2B4, EIF2B5, EIF2D, EIF2S1, EIF2S2, EIF2S3, EIF3A, EIF3B, EIF3D, EIF3E, EIF3F, EIF3G, EIF3H, EIF3I, EIF3J, EIF3K, EIF3L, EIF3M, EIF4A1, EIF4A2,
EIF4A3, EIF4B, EIF4E, EIF4E2, EIF4E3, EIF4EBP1, EIF4EBP2, EIF4EBP3, EIF4ENIF1, EIF4G1, EIF4G2, EIF4G3, EIF4H, EIF5, EIF5A, EIF5A2, EIF5B, EIF6, EIPR1, ELAC1, ELAC2, ELAPOR2, ELAVL1, ELAVL2, ELF1,
ELF2, ELF3, ELF4, ELFN1, ELFN2, ELK1, ELK3, ELK4, ELL, ELL2, ELL3, ELMO1, ELMO2, ELMO3, ELMOD1, ELMOD2, ELMOD3, ELN, ELOA, ELOB, ELOC, ELOF1, ELOVL1, ELOVL3, ELOVL4,
ELOVL5, ELOVL6, ELOVL7, ELP1, ELP2, ELP3, ELP4, ELP5, ELP6, EMB, EMC1, EMC10, EMC2, EMC3, EMC4, EMC6, EMC7, EMC8, EMC9, EMD, EME1, EME2, EMG1, EMID1, EMILIN2,
EML1, EML2, EML3, EML4, EML5, EML6, EMP1, EMP2, EMP3, EMSY, EMX1, EN2, ENAH, ENC1, ENDOD1, ENDOG, ENDOU, ENDOV, ENG, ENGASE, ENHO, ENKD1, ENKUR, ENO1, ENO2,
ENO3, ENO4, ENOPH1, ENOSF1, ENOX1, ENOX2, ENPP1, ENPP3, ENPP4, ENPP5, ENSA, ENTPD2, ENTPD4, ENTPD5, ENTPD6, ENTPD7, ENTPD8, ENTR1, ENTREP3, ENY2, EOGT, EOLA1, EOLA2, EOMES, EP300,
EP400, EP400P1, EPAS1, EPB41, EPB41L1, EPB41L2, EPB41L3, EPB41L4B, EPB41L5, EPC1, EPC2, EPCAM, EPDR1, EPG5, EPHA1, EPHA10, EPHA2, EPHA3, EPHA4, EPHA5, EPHA7, EPHB1, EPHB2, EPHB3, EPHB4,
EPHB6, EPHX1, EPHX2, EPHX3, EPM2A, EPM2AIP1, EPN1, EPN2, EPN3, EPOP, EPOR, EPPK1, EPRS1, EPS15, EPS15L1, EPS8, EPS8L1, EPS8L2, EPSTI1, EPYC, EQTN, ERAL1, ERAP1, ERAP2, ERBB2,
ERBB3, ERBIN, ERC1, ERCC1, ERCC2, ERCC3, ERCC4, ERCC5, ERCC6, ERCC6L, ERCC6L2, ERCC8, EREG, ERF, ERFE, ERFL, ERG, ERG28, ERGIC1, ERGIC2, ERGIC3, ERH, ERI1, ERI2, ERI3,
ERICH1, ERICH5, ERICH6, ERLEC1, ERLIN1, ERLIN2, ERLN, ERMAP, ERMARD, ERMP1, ERN1, ERO1A, ERO1B, ERP27, ERP29, ERP44, ERRFI1, ERV3-1, ERVK3-1, ERVMER34-1, ESAM, ESCO1, ESCO2, ESD, ESF1,
ESPL1, ESPN, ESPNL, ESR1, ESR2, ESRP1, ESRP2, ESRRA, ESRRB, ESRRG, ESS2, ESYT1, ESYT2, ETAA1, ETF1, ETFA, ETFB, ETFBKMT, ETFDH, ETFRF1, ETHE1, ETNK1, ETNK2, ETS1, ETS2,
ETV1, ETV2, ETV3, ETV4, ETV5, ETV6, ETV7, EVA1A, EVA1B, EVA1C, EVC, EVC2, EVI2A, EVI2B, EVI5, EVI5L, EVL, EVPL, EWSR1, EXD1, EXD2, EXD3, EXO1, EXO5, EXOC1,
EXOC2, EXOC3, EXOC3L4, EXOC4, EXOC5, EXOC6, EXOC6B, EXOC7, EXOC8, EXOG, EXOSC1, EXOSC10, EXOSC2, EXOSC3, EXOSC4, EXOSC5, EXOSC6, EXOSC7, EXOSC8, EXOSC9, EXPH5, EXT1, EXT2, EXTL2, EXTL3,
EYA1, EYA3, EZH1, EZH2, EZHIP, EZR, F10, F11R, F12, F13B, F2, F2R, F2RL1, F3, F5, F8, FA2H, FAABTP, FAAH, FAAH2, FAAP100, FAAP20, FAAP24, FABP3, FABP5,
FADD, FADS1, FADS2, FADS3, FAF1, FAF2, FAH, FAHD1, FAHD2A, FAHD2B, FAIM, FAM107B, FAM110A, FAM110B, FAM110C, FAM110D, FAM111A, FAM111B, FAM114A1, FAM114A2, FAM117A, FAM117B, FAM120A, FAM120AOS, FAM120B,
FAM120C, FAM124A, FAM131A, FAM131C, FAM133A, FAM133B, FAM135A, FAM13A, FAM13B, FAM13C, FAM149A, FAM149B1, FAM151B, FAM156A, FAM161A, FAM161B, FAM162A, FAM167A, FAM168A, FAM168B, FAM169A, FAM171A1, FAM171A2, FAM171B, FAM174A,
FAM174B, FAM174C, FAM177A1, FAM178B, FAM180B, FAM181B, FAM182B, FAM184A, FAM185A, FAM186A, FAM187A, FAM193A, FAM193B, FAM194C, FAM199X, FAM204A, FAM20A, FAM20B, FAM20C, FAM216A, FAM217B, FAM218A, FAM219A, FAM219B, FAM220A,
FAM221A, FAM221B, FAM222A, FAM222B, FAM227A, FAM227B, FAM228B, FAM229A, FAM229B, FAM234A, FAM234B, FAM241A, FAM241B, FAM24B, FAM25A, FAM25C, FAM25G, FAM32A, FAM3A, FAM3C, FAM43A, FAM43B, FAM47E, FAM50A, FAM50B,
FAM53A, FAM53B, FAM53C, FAM76A, FAM76B, FAM78B, FAM81A, FAM86B2, FAM86C1P, FAM89A, FAM89B, FAM8A1, FAM90A1, FAM91A1, FAN1, FANCA, FANCB, FANCC, FANCD2, FANCE, FANCG, FANCI, FANCL, FANCM, FANK1,
FAR1, FAR2, FARP1, FARP2, FARS2, FARSA, FARSB, FAS, FASN, FASTK, FASTKD1, FASTKD2, FASTKD3, FASTKD4, FASTKD5, FAT1, FAU, FAXC, FAXDC2, FBF1, FBH1, FBL, FBLIM1, FBLN1, FBLN5,
FBN1, FBN2, FBRS, FBRSL1, FBXL12, FBXL13, FBXL14, FBXL15, FBXL16, FBXL17, FBXL18, FBXL19, FBXL2, FBXL20, FBXL22, FBXL3, FBXL4, FBXL5, FBXL6, FBXL7, FBXL8, FBXL9P, FBXO10, FBXO11, FBXO15,
FBXO16, FBXO17, FBXO2, FBXO21, FBXO22, FBXO24, FBXO25, FBXO27, FBXO28, FBXO3, FBXO30, FBXO31, FBXO32, FBXO33, FBXO34, FBXO36, FBXO38, FBXO4, FBXO41, FBXO42, FBXO43, FBXO44, FBXO45, FBXO46, FBXO47,
FBXO48, FBXO5, FBXO6, FBXO7, FBXO8, FBXO9, FBXW11, FBXW2, FBXW4, FBXW5, FBXW7, FBXW8, FBXW9, FCER1G, FCF1, FCGR2A, FCGRT, FCHO1, FCHO2, FCHSD1, FCHSD2, FCMR, FCRL1, FCRL5, FCRLA,
FCSK, FDFT1, FDPS, FDX1, FDX2, FDXACB1, FDXR, FECH, FEM1A, FEM1B, FEM1C, FEN1, FER, FERMT1, FERMT2, FERMT3, FERRY3, FES, FEV, FEZ2, FFAR4, FGD1, FGD4, FGD6, FGF11,
FGF13, FGF18, FGF2, FGF21, FGF22, FGF5, FGF8, FGF9, FGFBP3, FGFR1, FGFR1OP2, FGFR2, FGFR3, FGFR4, FGFRL1, FGGY, FH, FHAD1, FHDC1, FHIP1A, FHIP1B, FHIP2A, FHIP2B, FHIT, FHL2,
FHL3, FHOD1, FHOD3, FIBCD1, FIBP, FICD, FIG4, FIGN, FIGNL1, FIP1L1, FIRRM, FIS1, FITM2, FIZ1, FJX1, FKBP10, FKBP11, FKBP14, FKBP15, FKBP1A, FKBP1B, FKBP2, FKBP3, FKBP4, FKBP5,
FKBP7, FKBP8, FKBP9, FKBPL, FKRP, FKTN, FLAD1, FLCN, FLI1, FLII, FLNA, FLNB, FLNC, FLOT1, FLOT2, FLRT3, FLT1, FLT3, FLT3LG, FLVCR1, FLVCR2, FLYWCH1, FLYWCH2, FMC1, FMNL1,
FMNL2, FMNL3, FMO4, FMO5, FMR1, FN1, FN3K, FN3KRP, FNBP1, FNBP1L, FNBP4, FNDC10, FNDC11, FNDC3A, FNDC3B, FNDC4, FNIP1, FNIP2, FNTA, FNTB, FOCAD, FOLH1, FOLR1, FOS, FOSB,
FOSL1, FOSL2, FOXA1, FOXA2, FOXA3, FOXC1, FOXC2, FOXD1, FOXD3, FOXF1, FOXF2, FOXH1, FOXJ2, FOXJ3, FOXK1, FOXK2, FOXL1, FOXL2, FOXL2NB, FOXM1, FOXN2, FOXN3, FOXO1, FOXO3, FOXO4,
FOXO6, FOXP1, FOXP2, FOXP4, FOXQ1, FOXRED1, FOXRED2, FPGS, FPGT, FRA10AC1, FRAS1, FRAT1, FRAT2, FREY1, FRG1, FRK, FRMD3, FRMD4A, FRMD4B, FRMD5, FRMD6, FRMD8, FRRS1, FRS2, FRS3,
FRYL, FSAF1, FSBP, FSCN1, FSCN2, FSCN3, FSD1, FSD1L, FSD2, FSIP1, FST, FSTL1, FSTL3, FTCD, FTCDNL1, FTH1, FTL, FTO, FTSJ1, FTSJ3, FUBP1, FUBP3, FUCA1, FUCA2, FUNDC1,
FUNDC2, FUOM, FURIN, FUS, FUT1, FUT2, FUT4, FUT8, FUT9, FUZ, FXN, FXR1, FXR2, FXYD2, FXYD3, FXYD5, FXYD7, FYB1, FYCO1, FYN, FYRD1, FYTTD1, FZD1, FZD2, FZD3,
FZD4, FZD5, FZD6, FZD7, FZD8, FZD9, FZR1, G2E3, G3BP1, G3BP2, G6PC3, G6PD, GAA, GAB1, GAB2, GAB3, GABARAP, GABARAPL1, GABARAPL2, GABBR1, GABPA, GABPB1, GABPB2, GABRB3, GABRE,
GABRQ, GAD1, GADD45A, GADD45B, GADD45G, GADD45GIP1, GAK, GAL3ST1, GAL3ST4, GALE, GALK1, GALK2, GALM, GALNS, GALNT1, GALNT10, GALNT11, GALNT12, GALNT13, GALNT14, GALNT18, GALNT2, GALNT3, GALNT4, GALNT5,
GALNT6, GALNT7, GALNT9, GALT, GAMT, GAN, GANAB, GANC, GAPDH, GAPVD1, GAR1, GAREM1, GAREM2, GARIN5A, GARNL3, GARRE1, GARS1, GART, GAS1, GAS2, GAS2L1, GAS2L3, GAS6, GAS7, GASK1A,
GASK1B, GATA1, GATA2, GATA3, GATA4, GATA5, GATA6, GATAD1, GATAD2A, GATAD2B, GATB, GATC, GATD1, GATD3, GATD3B, GATM, GBA1, GBA2, GBF1, GBGT1, GBP3, GBX1, GBX2, GCA, GCAT,
GCC1, GCC2, GCDH, GCFC2, GCH1, GCHFR, GCK, GCLC, GCLM, GCN1, GCNA, GCNT1, GCNT2, GCSAM, GCSH, GDA, GDAP1, GDAP2, GDE1, GDF11, GDF15, GDF5, GDF9, GDI1, GDI2,
GDPD1, GDPD2, GDPD5, GDPGP1, GEM, GEMIN2, GEMIN4, GEMIN5, GEMIN6, GEMIN7, GEMIN8, GEN1, GET1, GET3, GET4, GFER, GFI1, GFI1B, GFM1, GFM2, GFOD1, GFOD2, GFPT1, GFPT2, GFUS,
GFY, GGA1, GGA2, GGA3, GGACT, GGCT, GGCX, GGH, GGN, GGNBP2, GGPS1, GGT1, GGT7, GH1, GH2, GHDC, GHITM, GHR, GHRHR, GID4, GID8, GIGYF1, GIGYF2, GIMAP1, GIMAP1-GIMAP5,
GIMAP2, GIMAP5, GIMAP6, GIMAP7, GIN1, GINM1, GINS1, GINS2, GINS3, GINS4, GIPC1, GIPC2, GIPR, GIT1, GIT2, GJA3, GJA8, GJB2, GJB3, GJC1, GJC2, GJC3, GK, GK5, GKAP1,
GLA, GLB1, GLB1L, GLB1L2, GLCCI1, GLCE, GLDC, GLE1, GLG1, GLI1, GLI2, GLI3, GLI4, GLIPR1, GLIPR1L1, GLIPR1L2, GLIPR2, GLIS3, GLMN, GLMP, GLO1, GLOD4, GLP2R, GLRX, GLRX2,
GLRX3, GLRX5, GLS, GLS2, GLT8D1, GLT8D2, GLTP, GLUD1, GLUL, GLYATL1, GLYCTK, GLYR1, GM2A, GMCL1, GMDS, GMEB1, GMEB2, GMFB, GMFG, GMIP, GMNC, GMNN, GMPPA, GMPPB, GMPR,
GMPR2, GMPS, GNA11, GNA12, GNA13, GNA15, GNAI1, GNAI2, GNAI3, GNAL, GNAO1, GNAQ, GNAS, GNAT2, GNAZ, GNB1, GNB1L, GNB2, GNB3, GNB4, GNB5, GNE, GNG10, GNG11, GNG12,
GNG13, GNG2, GNG3, GNG5, GNG7, GNG8, GNGT2, GNL1, GNL2, GNL3, GNL3L, GNMT, GNPAT, GNPDA1, GNPDA2, GNPNAT1, GNPTAB, GNPTG, GNRH1, GNS, GOLGA1, GOLGA2, GOLGA3, GOLGA4, GOLGA5,
GOLGA7, GOLGA7B, GOLGA8A, GOLGA8B, GOLGB1, GOLIM4, GOLM1, GOLM2, GOLPH3, GOLPH3L, GOLT1A, GOLT1B, GON4L, GON7, GOPC, GORAB, GORASP1, GORASP2, GOSR1, GOSR2, GOT1, GOT2, GPA33, GPAA1, GPALPP1,
GPAM, GPANK1, GPAT3, GPAT4, GPATCH1, GPATCH11, GPATCH2, GPATCH2L, GPATCH3, GPATCH4, GPATCH8, GPBP1, GPBP1L1, GPC1, GPC2, GPC3, GPC4, GPCPD1, GPD1, GPD1L, GPD2, GPER1, GPHN, GPHRA, GPHRB,
GPI, GPKOW, GPLD1, GPN1, GPN2, GPN3, GPNMB, GPR107, GPR108, GPR137, GPR137B, GPR137C, GPR143, GPR146, GPR155, GPR156, GPR157, GPR158, GPR160, GPR161, GPR162, GPR17, GPR173, GPR176, GPR18,
GPR180, GPR19, GPR20, GPR21, GPR3, GPR37, GPR37L1, GPR39, GPR4, GPR63, GPR85, GPRASP1, GPRC5A, GPRC5B, GPRC5C, GPRIN1, GPRIN2, GPS1, GPS2, GPSM1, GPSM2, GPSM3, GPT, GPT2, GPX1,
GPX3, GPX4, GPX7, GPX8, GRAMD1A, GRAMD1B, GRAMD1C, GRAMD2A, GRAMD2B, GRAMD4, GRAP2, GRB10, GRB14, GRB2, GRB7, GREB1, GREB1L, GRHL1, GRHL2, GRHL3, GRHPR, GRID1, GRID2IP, GRIK4, GRIN1,
GRIN2B, GRIN2C, GRIN3B, GRINA, GRIPAP1, GRK2, GRK3, GRK4, GRK5, GRK6, GRM4, GRM7, GRM8, GRN, GRPEL1, GRPEL2, GRSF1, GRTP1, GRWD1, GSAP, GSDMA, GSDMD, GSDME, GSE1, GSK3A,
GSK3B, GSKIP, GSN, GSPT1, GSPT2, GSR, GSS, GSTA4, GSTCD, GSTK1, GSTM1, GSTM2, GSTM3, GSTM4, GSTM5, GSTO1, GSTO2, GSTP1, GSTZ1, GTF2A1, GTF2A2, GTF2B, GTF2E1, GTF2E2, GTF2F1,
GTF2F2, GTF2H1, GTF2H2C, GTF2H3, GTF2H4, GTF2H5, GTF2I, GTF2IRD1, GTF2IRD2, GTF2IRD2B, GTF3A, GTF3C1, GTF3C2, GTF3C3, GTF3C4, GTF3C5, GTF3C6, GTPBP1, GTPBP10, GTPBP2, GTPBP3, GTPBP4, GTPBP6, GTPBP8, GTSE1,
GTSF1, GUCD1, GUCY1A1, GUCY1A2, GUCY1B1, GUF1, GUK1, GULP1, GUSB, GVQW1, GVQW3, GXYLT1, GXYLT2, GYG1, GYS1, GZF1, GZMM, H1-1, H1-10, H1-2, H1-3, H1-4, H1-5, H2AC11, H2AC12,
H2AC14, H2AC18, H2AC20, H2AC21, H2AC25, H2AC4, H2AC6, H2AC7, H2AJ, H2AX, H2AZ1, H2AZ2, H2BC11, H2BC12, H2BC13, H2BC14, H2BC15, H2BC17, H2BC18, H2BC21, H2BC26, H2BC3, H2BC4, H2BC5, H2BC9,
H3-3A, H3C1, H3C15, H4C1, H6PD, HABP4, HACD1, HACD2, HACD3, HACE1, HACL1, HACL2, HADH, HADHA, HADHB, HAGH, HAGHL, HAL, HAMP, HAO2, HAP1, HAPLN1, HAPLN3, HAPLN4, HAPSTR1,
HARBI1, HARS1, HARS2, HAS2, HAS3, HASPIN, HAT1, HAUS1, HAUS2, HAUS3, HAUS4, HAUS5, HAUS6, HAUS7, HAUS8, HAVCR2, HAX1, HBE1, HBEGF, HBG2, HBM, HBP1, HBS1L, HCCS, HCFC1,
HCFC1R1, HCFC2, HCLS1, HCN2, HCN3, HDAC1, HDAC10, HDAC11, HDAC2, HDAC3, HDAC4, HDAC5, HDAC6, HDAC7, HDAC8, HDAC9, HDDC2, HDDC3, HDGF, HDGFL2, HDGFL3, HDHD2, HDHD3, HDHD5, HDIP1,
HDLBP, HEATR1, HEATR3, HEATR4, HEATR5A, HEATR5B, HEATR6, HEBP1, HEBP2, HECA, HECTD1, HECTD2, HECTD3, HECTD4, HECW1, HECW2, HEG1, HELB, HELLS, HELQ, HELZ, HELZ2, HEMK1, HEMK2, HENMT1,
HEPACAM2, HEPH, HERC1, HERC3, HERC4, HERC5, HERC6, HERPUD1, HERPUD2, HES1, HES2, HES4, HES6, HES7, HEXA, HEXB, HEXD, HEXIM1, HEXIM2, HEY1, HEY2, HEYL, HFM1, HGH1, HGS,
HGSNAT, HHAT, HHEX, HHIP, HIBADH, HIBCH, HIC2, HID1, HIF1A, HIF1AN, HIF3A, HIGD1A, HIGD1B, HIGD2A, HIGD2B, HIKESHI, HILPDA, HINFP, HINT1, HINT2, HINT3, HIP1, HIP1R, HIPK1, HIPK2,
HIPK3, HIPK4, HIRA, HIRIP3, HIVEP1, HIVEP2, HIVEP3, HJURP, HK1, HK2, HLA-A, HLA-B, HLA-C, HLA-DMA, HLA-DRA, HLA-F, HLCS, HLF, HLTF, HLX, HM13, HMBOX1, HMBS, HMCES, HMCN1,
HMG20A, HMG20B, HMGA1, HMGA2, HMGB1, HMGB2, HMGB3, HMGCL, HMGCR, HMGCS1, HMGN1, HMGN2, HMGN3, HMGN4, HMGN5, HMGXB3, HMGXB4, HMMR, HMOX1, HMOX2, HMSD, HNF4A, HNF4G, HNRNPA0, HNRNPA1,
HNRNPA2B1, HNRNPA3, HNRNPAB, HNRNPC, HNRNPD, HNRNPDL, HNRNPF, HNRNPH1, HNRNPH2, HNRNPH3, HNRNPK, HNRNPL, HNRNPLL, HNRNPM, HNRNPR, HNRNPU, HNRNPUL1, HNRNPUL2, HNRNPUL2-BSCL2, HOGA1, HOMER1, HOMER2, HOMER3, HOMEZ, HOOK1,
HOOK2, HOOK3, HOXA1, HOXA10, HOXA11, HOXA13, HOXA3, HOXA4, HOXA5, HOXA6, HOXA7, HOXA9, HOXB2, HOXB3, HOXB5, HOXB6, HOXB7, HOXB9, HOXC10, HOXC11, HOXC13, HOXC4, HOXC6, HOXC8, HOXC9,
HOXD1, HOXD10, HOXD11, HOXD3, HOXD8, HP1BP3, HPCA, HPCAL1, HPCAL4, HPD, HPDL, HPF1, HPGD, HPGDS, HPN, HPRT1, HPS1, HPS3, HPS4, HPS5, HPS6, HPSE, HR, HRAS, HRC,
HRCT1, HRH1, HRK, HROB, HS1BP3, HS2ST1, HS3ST1, HS3ST3B1, HS3ST5, HS6ST1, HS6ST3, HSBP1, HSBP1L1, HSCB, HSD11B1L, HSD11B2, HSD17B1, HSD17B10, HSD17B11, HSD17B12, HSD17B14, HSD17B4, HSD17B6, HSD17B7, HSD17B8,
HSD3B7, HSDL1, HSDL2, HSF1, HSF2, HSF2BP, HSF4, HSH2D, HSP90AA1, HSP90AB1, HSP90B1, HSPA12A, HSPA13, HSPA14, HSPA1A, HSPA1B, HSPA1L, HSPA2, HSPA4, HSPA4L, HSPA5, HSPA6, HSPA8, HSPA9, HSPB1,
HSPB6, HSPB7, HSPB8, HSPB9, HSPBAP1, HSPBP1, HSPD1, HSPE1, HSPE1-MOB4, HSPG2, HSPH1, HTATIP2, HTATSF1, HTD2, HTR1B, HTR4, HTR6, HTR7, HTRA1, HTRA2, HTRA3, HTRA4, HTT, HUS1, HUWE1,
HVCN1, HYAL1, HYAL2, HYAL3, HYCC1, HYCC2, HYI, HYKK, HYLS1, HYOU1, HYPK, IAH1, IARS1, IARS2, IBA57, IBTK, ICA1, ICA1L, ICAM1, ICAM2, ICAM3, ICAM5, ICE1, ICE2, ICMT,
ICOS, ID1, ID2, ID3, ID4, IDE, IDH1, IDH2, IDH3A, IDH3B, IDH3G, IDI1, IDNK, IDS, IDUA, IER2, IER3, IER3IP1, IER5, IER5L, IFFO1, IFFO2, IFI16, IFI27L1, IFI27L2,
IFI30, IFI35, IFI44, IFI6, IFIH1, IFIT1, IFIT2, IFIT3, IFIT5, IFITM1, IFITM10, IFITM2, IFITM3, IFITM5, IFNAR1, IFNAR2, IFNGR1, IFNGR2, IFNLR1, IFRD1, IFRD2, IFT122, IFT140, IFT172, IFT20,
IFT22, IFT25, IFT27, IFT38, IFT43, IFT46, IFT52, IFT54, IFT56, IFT57, IFT70A, IFT70B, IFT74, IFT80, IFT81, IFT88, IFTAP, IGBP1, IGDCC4, IGF1, IGF1R, IGF2, IGF2BP1, IGF2BP2, IGF2BP3,
IGF2R, IGFBP2, IGFBP3, IGFBP6, IGFBP7, IGFL4, IGFLR1, IGHMBP2, IGHV1-69, IGHV3-11, IGHV3-30, IGHV3-30-5, IGHV3-48, IGHV3-53, IGHV3-64, IGHV3-66, IGHV3-7, IGKJ3, IGKJ4, IGKJ5, IGKV3OR2-268, IGLL5, IGLV1-47, IGLV1-51, IGLV3-19,
IGLV4-69, IGSF1, IGSF11, IGSF22, IGSF3, IGSF8, IGSF9, IGSF9B, IK, IKBIP, IKBKB, IKBKE, IKBKG, IKZF1, IKZF2, IKZF3, IKZF4, IKZF5, IL10RA, IL10RB, IL11, IL11RA, IL12A, IL12B, IL12RB2,
IL13RA1, IL15, IL15RA, IL17D, IL17RA, IL17RB, IL17RC, IL17RD, IL17RE, IL18, IL18BP, IL18R1, IL1B, IL1R1, IL1RAP, IL1RAPL1, IL20RA, IL21R, IL22RA1, IL23A, IL23R, IL24, IL27RA, IL2RA, IL2RB,
IL2RG, IL34, IL4I1, IL4R, IL5, IL5RA, IL6R, IL6ST, IL7R, ILDR1, ILF2, ILF3, ILK, ILKAP, ILRUN, IMMP1L, IMMP2L, IMMT, IMP3, IMP4, IMPA1, IMPA2, IMPACT, IMPDH1, IMPDH2,
INAFM1, INAVA, INCA1, INCENP, INF2, ING1, ING2, ING3, ING4, ING5, INHA, INHBA, INIP, INKA1, INKA2, INO80, INO80B, INO80B-WBP1, INO80C, INO80D, INO80E, INPP1, INPP4A, INPP4B, INPP5A,
INPP5B, INPP5D, INPP5E, INPP5F, INPP5J, INPP5K, INPPL1, INSIG1, INSIG2, INSL4, INSM2, INSR, INTS1, INTS10, INTS11, INTS12, INTS13, INTS14, INTS15, INTS2, INTS3, INTS4, INTS5, INTS6, INTS6L,
INTS7, INTS8, INTS9, INTU, INVS, IP6K1, IP6K2, IPMK, IPO11, IPO13, IPO4, IPO5, IPO7, IPO8, IPO9, IPPK, IQANK1, IQCB1, IQCC, IQCE, IQCH, IQCK, IQCN, IQGAP1, IQGAP2,
IQGAP3, IQSEC1, IQSEC2, IQUB, IRAG2, IRAK1, IRAK1BP1, IRAK2, IRAK4, IREB2, IRF1, IRF2, IRF2BP1, IRF2BP2, IRF2BPL, IRF3, IRF5, IRF6, IRF7, IRF8, IRF9, IRGM, IRGQ, IRS1, IRS2,
IRX3, IRX4, IRX5, ISCA1, ISCA2, ISCU, ISG15, ISG20, ISG20L2, ISL1, ISL2, ISLR2, ISM1, ISOC1, ISOC2, IST1, ISY1, ISYNA1, ITCH, ITFG1, ITFG2, ITGA1, ITGA10, ITGA2, ITGA2B,
ITGA3, ITGA4, ITGA5, ITGA6, ITGA7, ITGA9, ITGAD, ITGAE, ITGAL, ITGAV, ITGAX, ITGB1, ITGB1BP1, ITGB1BP2, ITGB2, ITGB3, ITGB3BP, ITGB4, ITGB5, ITGB7, ITGB8, ITK, ITM2A, ITM2B, ITM2C,
ITPA, ITPK1, ITPKA, ITPKB, ITPKC, ITPR1, ITPR2, ITPR3, ITPRID2, ITPRIP, ITPRIPL1, ITPRIPL2, ITSN1, ITSN2, IVD, IVNS1ABP, IWS1, IZUMO1, IZUMO4, JADE1, JADE2, JADE3, JAG1, JAG2, JAGN1,
JAK1, JAK2, JAK3, JAKMIP1, JAKMIP2, JAM3, JAML, JARID2, JAZF1, JCAD, JCHAIN, JDP2, JKAMP, JMJD1C, JMJD4, JMJD6, JMJD7, JMJD8, JMY, JOSD1, JOSD2, JPH1, JPH2, JPH3, JPT1,
JPT2, JRK, JRKL, JSRP1, JTB, JUN, JUNB, JUND, JUP, KALRN, KANK1, KANK2, KANK3, KANSL1, KANSL1L, KANSL2, KANSL3, KANTR, KARS1, KAT14, KAT2A, KAT2B, KAT5, KAT6A, KAT6B,
KAT7, KAT8, KATNA1, KATNAL1, KATNAL2, KATNB1, KATNBL1, KATNIP, KAZALD1, KAZN, KBTBD11, KBTBD2, KBTBD3, KBTBD4, KBTBD6, KBTBD7, KBTBD8, KCMF1, KCNAB2, KCNAB3, KCNB1, KCNC3, KCNC4, KCND3, KCNG1,
KCNG3, KCNH2, KCNH3, KCNH4, KCNH5, KCNIP2, KCNIP3, KCNJ10, KCNJ11, KCNJ2, KCNJ5-AS1, KCNK1, KCNK12, KCNK13, KCNK4, KCNK5, KCNK6, KCNK7, KCNK9, KCNMB4, KCNN3, KCNN4, KCNQ1, KCNQ2, KCNQ4,
KCNQ5, KCNRG, KCNS3, KCNT1, KCTD1, KCTD10, KCTD11, KCTD12, KCTD13, KCTD14, KCTD15, KCTD16, KCTD17, KCTD18, KCTD19, KCTD2, KCTD20, KCTD21, KCTD3, KCTD5, KCTD6, KCTD7, KCTD9, KDELR1, KDELR2,
KDELR3, KDF1, KDM1A, KDM1B, KDM2A, KDM2B, KDM3A, KDM3B, KDM4A, KDM4B, KDM4C, KDM4D, KDM5A, KDM5B, KDM5C, KDM5D, KDM6A, KDM6B, KDM7A, KDM8, KDSR, KEAP1, KEL, KGD4, KHDC1,
KHDC4, KHDRBS1, KHDRBS3, KHK, KHNYN, KHSRP, KIAA0040, KIAA0232, KIAA0319, KIAA0319L, KIAA0513, KIAA0586, KIAA0753, KIAA0825, KIAA0930, KIAA1143, KIAA1191, KIAA1217, KIAA1328, KIAA1549, KIAA1586, KIAA1671, KIAA1958, KIAA2013, KICS2,
KIDINS220, KIF11, KIF12, KIF13A, KIF13B, KIF14, KIF15, KIF16B, KIF18A, KIF18B, KIF1B, KIF1C, KIF20A, KIF20B, KIF21A, KIF21B, KIF22, KIF23, KIF26A, KIF27, KIF2A, KIF2C, KIF3A, KIF3B, KIF3C,
KIF4A, KIF5A, KIF5B, KIF5C, KIF6, KIF7, KIF9, KIFAP3, KIFBP, KIFC1, KIFC2, KIFC3, KIN, KIRREL1, KISS1R, KITLG, KIZ, KLC1, KLC2, KLC3, KLC4, KLF10, KLF11, KLF13, KLF14,
KLF15, KLF16, KLF2, KLF3, KLF4, KLF5, KLF6, KLF7, KLHDC1, KLHDC10, KLHDC2, KLHDC3, KLHDC4, KLHDC7A, KLHDC8B, KLHDC9, KLHL11, KLHL12, KLHL13, KLHL17, KLHL18, KLHL2, KLHL20, KLHL21, KLHL22,
KLHL23, KLHL24, KLHL25, KLHL26, KLHL27, KLHL28, KLHL29, KLHL3, KLHL32, KLHL35, KLHL36, KLHL42, KLHL5, KLHL7, KLHL8, KLHL9, KLK1, KLK10, KLK13, KLK4, KLK6, KLK7, KLK8, KLLN, KLRC2,
KLRD1, KLRG1, KLRG2, KMT2A, KMT2B, KMT2C, KMT2D, KMT2E, KMT5A, KMT5B, KMT5C, KNDC1, KNL1, KNOP1, KNSTRN, KNTC1, KPNA1, KPNA2, KPNA3, KPNA4, KPNA5, KPNA6, KPNB1, KPTN, KRABD2,
KRABD3, KRABD4, KRABD5, KRAS, KRCC1, KREMEN1, KREMEN2, KRI1, KRIT1, KRR1, KRT10, KRT10-AS1, KRT15, KRT18, KRT19, KRT222, KRT23, KRT7, KRT8, KRT80, KRTAP2-3, KRTAP2-4, KRTAP5-5, KRTCAP2, KRTCAP3,
KRTDAP, KSR1, KSR2, KTN1, KXD1, KYAT1, KYAT3, KYNU, L1CAM, L2HGDH, L3HYPDH, L3MBTL1, L3MBTL2, L3MBTL3, LACC1, LACTB, LACTB2, LAD1, LAG3, LAGE3, LAIR1, LAMA2, LAMA3, LAMA5, LAMB1,
LAMB2, LAMB3, LAMC1, LAMC2, LAMC3, LAMP1, LAMP2, LAMTOR1, LAMTOR2, LAMTOR3, LAMTOR4, LAMTOR5, LANCL1, LANCL2, LAP3, LAPTM4A, LAPTM4B, LAPTM5, LARGE1, LARGE2, LARP1, LARP1B, LARP4, LARP4B, LARP6,
LARP7, LARS1, LARS2, LAS1L, LASP1, LAT, LAT2, LATS1, LATS2, LAX1, LAYN, LBH, LBHD1, LBR, LBX2, LCA5, LCA5L, LCAT, LCK, LCLAT1, LCMT1, LCMT2, LCOR, LCORL, LCP1,
LCP2, LDAF1, LDAH, LDB1, LDHA, LDHB, LDHC, LDHD, LDLR, LDLRAD3, LDLRAD4, LDLRAP1, LDOC1, LEAP2, LEF1, LEKR1, LEMD1, LEMD2, LEMD3, LENEP, LENG1, LENG8, LEO1, LEPR, LEPROT,
LEPROTL1, LETM1, LETM2, LETMD1, LFNG, LGALS1, LGALS3, LGALS3BP, LGALS8, LGALS9, LGALSL, LGI3, LGI4, LGMN, LGR4, LHB, LHFPL1, LHFPL2, LHFPL5, LHFPL6, LHPP, LHX1, LHX2, LHX3, LHX4,
LHX6, LHX9, LIAS, LIAT1, LIF, LIFR, LIG1, LIG3, LIG4, LILRB3, LIMA1, LIMCH1, LIMD1, LIMD2, LIME1, LIMK1, LIMK2, LIMS1, LIMS2, LIN28B, LIN37, LIN52, LIN54, LIN7B, LIN7C,
LIN9, LINC02693, LINC03040, LINGO1, LINS1, LIPA, LIPC, LIPE, LIPH, LIPT1, LIPT2, LITAF, LIX1L, LLGL1, LLGL2, LLPH, LMAN1, LMAN1L, LMAN2, LMAN2L, LMBR1, LMBR1L, LMBRD1, LMBRD2, LMCD1,
LMF1, LMF2, LMLN, LMNA, LMNB1, LMNB2, LMNTD1, LMNTD2, LMO4, LMO7, LMTK2, LMTK3, LMX1B, LNP1, LNPEP, LNPK, LNX2, LOC102724159, LOC441493, LOC645967, LOC730098, LONP1, LONP2, LONRF1, LONRF3,
LOX, LOXL1, LOXL2, LOXL3, LOXL4, LPAR1, LPAR2, LPAR3, LPAR5, LPAR6, LPCAT1, LPCAT2, LPCAT3, LPCAT4, LPGAT1, LPIN1, LPIN2, LPIN3, LPP, LPXN, LRAT, LRATD2, LRBA, LRCH1, LRCH3,
LRCH4, LRFN2, LRFN3, LRFN4, LRG1, LRIF1, LRIG1, LRIG2, LRIG3, LRMDA, LRP1, LRP10, LRP11, LRP12, LRP1B, LRP2BP, LRP3, LRP4, LRP5, LRP5L, LRP6, LRP8, LRPAP1, LRPPRC, LRR1,
LRRC1, LRRC10B, LRRC14, LRRC20, LRRC23, LRRC24, LRRC25, LRRC27, LRRC28, LRRC3, LRRC32, LRRC36, LRRC37A3, LRRC37B, LRRC40, LRRC41, LRRC42, LRRC45, LRRC46, LRRC47, LRRC49, LRRC4C, LRRC56, LRRC57, LRRC58,
LRRC59, LRRC61, LRRC63, LRRC70, LRRC71, LRRC73, LRRC74B, LRRC75A, LRRC75B, LRRC8A, LRRC8B, LRRC8C, LRRC8D, LRRC8E, LRRCC1, LRRD1, LRRFIP1, LRRFIP2, LRRIQ1, LRRIQ3, LRRK1, LRRN2, LRRTM4, LRSAM1, LRTOMT,
LRWD1, LSAMP, LSG1, LSM1, LSM10, LSM11, LSM12, LSM14A, LSM14B, LSM2, LSM3, LSM4, LSM5, LSM6, LSM7, LSM8, LSMEM1, LSMEM2, LSP1, LSR, LSS, LST1, LTA4H, LTAP1, LTB,
LTB4R, LTBP1, LTBP2, LTBP3, LTBP4, LTBR, LTC4S, LTK, LTN1, LTO1, LTV1, LUC7L, LUC7L2, LUC7L3, LURAP1L, LUZP1, LUZP6, LXN, LY6E, LY6G5C, LY6G6E, LY6H, LY6K, LY96, LYAR,
LYL1, LYN, LYNX1, LYPD3, LYPD5, LYPD6, LYPD6B, LYPLA1, LYPLA2, LYPLAL1, LYRM1, LYRM2, LYRM4, LYRM7, LYRM9, LYSET, LYSMD1, LYSMD2, LYSMD3, LYSMD4, LYST, LZIC, LZTFL1, LZTR1, LZTS1,
LZTS2, LZTS3, M1AP, M6PR, MAB21L3, MACC1, MACF1, MACIR, MACO1, MACROD1, MACROD2, MACROH2A1, MACROH2A2, MAD1L1, MAD2L1, MAD2L1BP, MAD2L2, MADCAM1, MADD, MAEA, MAF1, MAFA, MAFB, MAFF, MAFG,
MAFK, MAG, MAGEA1, MAGEA12, MAGEA4, MAGEA8, MAGEB1, MAGEB2, MAGED1, MAGED2, MAGEE1, MAGEF1, MAGEH1, MAGEL2, MAGI1, MAGI2, MAGI3, MAGIX, MAGOH, MAGOHB, MAGT1, MAIP1, MAK, MAK16, MAL,
MAL2, MALL, MALRD1, MALSU1, MALT1, MAMDC4, MAML1, MAML2, MAML3, MAMLD1, MAMSTR, MAN1A1, MAN1A2, MAN1B1, MAN1C1, MAN2A1, MAN2A2, MAN2B1, MAN2B2, MAN2C1, MANBA, MANBAL, MANEA, MANEAL, MANF,
MANSC1, MAOA, MAOB, MAP1A, MAP1B, MAP1LC3B, MAP1S, MAP2, MAP2K1, MAP2K2, MAP2K3, MAP2K4, MAP2K5, MAP2K6, MAP2K7, MAP3K1, MAP3K10, MAP3K11, MAP3K12, MAP3K13, MAP3K14, MAP3K15, MAP3K2, MAP3K20, MAP3K21,
MAP3K3, MAP3K4, MAP3K5, MAP3K6, MAP3K7, MAP3K7CL, MAP3K8, MAP3K9, MAP4, MAP4K1, MAP4K2, MAP4K3, MAP4K4, MAP4K5, MAP6D1, MAP7D1, MAP7D3, MAP9, MAPDA, MAPK1, MAPK10, MAPK11, MAPK12, MAPK13, MAPK14,
MAPK15, MAPK1IP1L, MAPK3, MAPK4, MAPK6, MAPK7, MAPK8, MAPK8IP1, MAPK8IP3, MAPK9, MAPKAP1, MAPKAPK2, MAPKAPK3, MAPKAPK5, MAPKBP1, MAPRE1, MAPRE2, MAPRE3, MAPT, MARCHF10, MARCHF2, MARCHF3, MARCHF4, MARCHF5, MARCHF6,
MARCHF7, MARCHF8, MARCHF9, MARCKS, MARF1, MARK1, MARK2, MARK3, MARK4, MARS1, MARS2, MARVELD1, MARVELD2, MARVELD3, MASP2, MAST1, MAST2, MAST3, MAST4, MASTL, MAT2A, MAT2B, MATCAP1, MATCAP2, MATK,
MATN1, MATN2, MATR3, MAU2, MAVS, MAX, MAZ, MB21D2, MBD1, MBD2, MBD3, MBD3L1, MBD4, MBD5, MBD6, MBIP, MBLAC1, MBLAC2, MBNL1, MBNL2, MBNL3, MBOAT1, MBOAT2, MBOAT7, MBP,
MBTD1, MBTPS1, MBTPS2, MC1R, MC5R, MCAM, MCAT, MCC, MCCC1, MCCC2, MCCD1, MCEE, MCF2, MCF2L, MCF2L2, MCFD2, MCIDAS, MCL1, MCM10, MCM2, MCM3, MCM3AP, MCM4, MCM5, MCM6,
MCM7, MCM8, MCM9, MCMBP, MCOLN1, MCOLN2, MCOLN3, MCPH1, MCRIP1, MCRIP2, MCRS1, MCTP1, MCTP2, MCTS1, MCU, MCUB, MCUR1, MDC1, MDFI, MDFIC, MDGA1, MDGA2, MDH1, MDH1B, MDH2,
MDK, MDM2, MDM4, MDN1, MDP1, ME1, ME2, ME3, MEA1, MEAF6, MEAK7, MECOM, MECP2, MECR, MED1, MED10, MED11, MED12, MED12L, MED13, MED13L, MED14, MED15, MED16, MED17,
MED18, MED19, MED20, MED21, MED22, MED23, MED24, MED25, MED26, MED27, MED28, MED29, MED30, MED31, MED4, MED6, MED7, MED8, MED9, MEF2A, MEF2B, MEF2C, MEF2D, MEGF11, MEGF6,
MEGF8, MEGF9, MEIG1, MEIKIN, MEIOB, MEIS1, MEIS2, MEIS3, MELK, MELTF, MEMO1, MEN1, MEOX1, MEPCE, MERTK, MESD, MESP1, MESP2, MEST, MET, METAP1, METAP1D, METAP2, METRN, METRNL,
METTL1, METTL13, METTL14, METTL15, METTL16, METTL17, METTL18, METTL21A, METTL22, METTL23, METTL25, METTL25B, METTL26, METTL27, METTL2A, METTL2B, METTL3, METTL4, METTL5, METTL6, METTL8, METTL9, MEX3A, MEX3B, MEX3C,
MEX3D, MFAP1, MFAP2, MFAP3, MFAP3L, MFAP4, MFF, MFGE8, MFHAS1, MFN1, MFN2, MFNG, MFSD1, MFSD11, MFSD12, MFSD2A, MFSD6, MFSD8, MGA, MGAT1, MGAT2, MGAT4A, MGAT4B, MGAT4C, MGAT5,
MGAT5B, MGLL, MGME1, MGMT, MGRN1, MGST1, MGST2, MGST3, MIA, MIA-RAB4B, MIA2, MIA3, MIB1, MIB2, MICAL1, MICAL2, MICAL3, MICALL1, MICALL2, MICB, MICOS10, MICOS10-NBL1, MICOS13, MICU1, MICU2,
MICU3, MID1, MID1IP1, MID2, MIDEAS, MIDN, MIEF1, MIEF2, MIEN1, MIER1, MIER2, MIER3, MIF, MIF4GD, MIGA1, MIGA2, MIIP, MILR1, MIMS1, MIMS2, MINDY1, MINDY2, MINDY3, MINDY4, MINK1,
MINPP1, MIOS, MIOX, MIPEP, MIPOL1, MIR1915HG, MIR9-1HG, MIS12, MIS18A, MIS18BP1, MISFA, MISO1, MISP, MISP3, MITD1, MITF, MIX23, MKI67, MKKS, MKLN1, MKNK1, MKNK2, MKRN1, MKRN2, MKRN3,
MKS1, MLEC, MLF1, MLF2, MLH1, MLH3, MLKL, MLLT1, MLLT10, MLLT3, MLLT6, MLPH, MLST8, MLX, MLXIP, MLXIPL, MLYCD, MMAA, MMAB, MMACHC, MMADHC, MMD, MME, MMGT1, MMP11,
MMP14, MMP15, MMP16, MMP17, MMP24OS, MMP25, MMP28, MMP7, MMRN2, MMS19, MMS22L, MMUT, MN1, MNAT1, MND1, MNMIP1, MNS1, MNT, MNX1, MOAP1, MOB1A, MOB1B, MOB3A, MOB3B, MOB3C,
MOB4, MOCOS, MOCS1, MOCS2, MOCS3, MOGS, MOK, MON1A, MON1B, MON2, MORC2, MORC3, MORC4, MORF4L1, MORF4L2, MORN1, MORN2, MORN3, MORN4, MORN5, MOSMO, MOSPD1, MOSPD2, MOSPD3, MOV10,
MOV10L1, MOXD1, MPC1, MPC2, MPDU1, MPDZ, MPEG1, MPG, MPHOSPH10, MPHOSPH6, MPHOSPH8, MPHOSPH9, MPI, MPLKIP, MPND, MPP1, MPP2, MPP3, MPPE1, MPRIP, MPST, MPV17, MPV17L, MPV17L2, MPZ,
MPZL1, MPZL2, MR1, MRAP2, MRAS, MRC2, MRE11, MREG, MRFAP1, MRFAP1L1, MRGBP, MRI1, MRM1, MRM2, MRM3, MRNIP, MRO, MROH1, MROH5, MROH6, MROH8, MRPL1, MRPL10, MRPL11, MRPL12,
MRPL13, MRPL14, MRPL15, MRPL16, MRPL17, MRPL18, MRPL19, MRPL2, MRPL20, MRPL21, MRPL22, MRPL24, MRPL27, MRPL28, MRPL3, MRPL30, MRPL32, MRPL33, MRPL34, MRPL35, MRPL36, MRPL37, MRPL38, MRPL39, MRPL4,
MRPL40, MRPL41, MRPL42, MRPL43, MRPL44, MRPL45, MRPL46, MRPL47, MRPL48, MRPL49, MRPL50, MRPL51, MRPL52, MRPL53, MRPL54, MRPL55, MRPL57, MRPL58, MRPL9, MRPS10, MRPS11, MRPS12, MRPS14, MRPS15, MRPS16,
MRPS17, MRPS18A, MRPS18B, MRPS18C, MRPS2, MRPS21, MRPS22, MRPS23, MRPS24, MRPS25, MRPS26, MRPS27, MRPS28, MRPS30, MRPS31, MRPS33, MRPS34, MRPS35, MRPS5, MRPS6, MRPS7, MRPS9, MRRF, MRS2, MRTFA,
MRTFB, MRTO4, MS4A13, MS4A6A, MSANTD2, MSANTD3, MSANTD4, MSH2, MSH3, MSH4, MSH5, MSH6, MSI1, MSI2, MSL1, MSL2, MSL3, MSLN, MSLNL, MSMO1, MSMP, MSN, MSRA, MSRB1, MSRB2
